Glanzmann thrombasthenia
Homo sapiens, GenCC gene-disease validity submissions

Identifier: MONDO:0100326

Genes (2):
- ITGA2B (integrin subunit alpha 2b): definitive (autosomal recessive, ClinGen) PMID:1702098 PMID:6213621
- ITGB3 (integrin subunit beta 3): definitive (autosomal recessive, ClinGen) PMID:2014236 PMID:6213621
